Wolfram syndrome 1
Rattus norvegicus, Alliance of Genome Resources disease annotations

An autosomal recessive disease that is characterized by diabetes mellitus, optic atrophy, and deafness as well as various other possible disorders and has material basis in autosomal recessive inheritance of homozygous or compound heterozygous mutation in the WFS1 gene on chromosome 4p16.1.

Identifier: DOID:0110629
Synonyms: diabetes mellitus AND insipidus with optic atrophy AND deafness; WFS1
Parent terms: is a autosomal recessive disease; is a Wolfram syndrome
Evidence codes: IEA electronic annotation

Associated genes (1):
- Wfs1 (wolframin ER transmembrane glycoprotein): implicated via orthology, IEA based on WFS1 (Hsa), Wfs1 (Mmu), wfs1 (Dme)
